Stenotrophomonas maltophilia K279a: curated Gene Ontology annotations
Source: UniProt-GOA
Evidence codes: EXP inferred from experiment; IDA direct assay; ISS sequence or structural similarity

actin filament organization (biological process, GO:0007015)
- Smlt3054 (Actin-binding protein Smlt3054): involved in, IDA

glycerol metabolic process (biological process, GO:0006071)
- glpK (Glycerol kinase): involved in, ISS

L-tryptophan 2,3-dioxygenase activity (molecular function, GO:0004833)
- kynA (Tryptophan 2,3-dioxygenase): enables, ISS

actin filament binding (molecular function, GO:0051015)
- Smlt3054: enables, IDA

glucuronan lyase activity (molecular function, GO:0033994)
- Smlt1473 (Polysaccharide lyase): enables, EXP PMID:24257754

glycerol kinase activity (molecular function, GO:0004370)
- glpK: enables, ISS

heme binding (molecular function, GO:0020037)
- kynA: enables, ISS

hyaluronate lyase activity (molecular function, GO:0030340)
- Smlt1473: enables, EXP PMID:24257754

poly(beta-D-mannuronate) lyase activity (molecular function, GO:0045135)
- Smlt1473: enables, EXP PMID:24257754

protein homodimerization activity (molecular function, GO:0042803)
- hemF (Oxygen-dependent coproporphyrinogen-III oxidase): enables, ISS
- Smlt3054: enables, IDA

cell outer membrane (cellular component, GO:0009279)
- Smlt1473: located in, EXP PMID:24257754

extracellular region (cellular component, GO:0005576)
- Smlt3054: located in, IDA

pilus (cellular component, GO:0009289)
- smf-1 (Major fimbrial subunit SMF-1): located in, EXP PMID:12925132
